Disease: non-syndromic X-linked intellectual disability 106
Species: Xenopus laevis
Database: Alliance of Genome Resources disease annotations
Description: A non-syndromic X-linked intellectual disability that has material basis in hemizygous mutation in OGT on chromosome Xq13.1.
Identifier: DOID:0080240
Synonyms: INTELLECTUAL DISABILITY, X-LINKED 106; MRX106; XLID106; X-linked intellectual developmental disorder 106; X-linked mental retardation 106
Parent terms: is a non-syndromic X-linked intellectual disability
Evidence codes: IEA electronic annotation

Associated genes (1):
- ogt.L (O-linked N-acetylglucosamine (GlcNAc) transferase L homeolog): implicated via orthology, IEA based on OGT (Hsa)
